Disease: borderline personality disorder
Species: Mus musculus
Database: Alliance of Genome Resources disease annotations
Description: A personality disorder that involves a prolonged disturbance of personality function characterized by depth and variability of moods.
Identifier: DOID:10930
Synonyms: Borderline Personality Disorders
Parent terms: is a personality disorder
Evidence codes: IEA electronic annotation

Associated genes (1):
- Tph1 (tryptophan hydroxylase 1): implicated via orthology, IEA based on TPH1 (Hsa)
